Gene list: regulation of neuron projection development
Species: Homo sapiens
Database: Harmonizome dataset GO Biological Process Annotations 2025
Description: Any process that modulates the rate, frequency or extent of neuron projection development. Neuron projection development is the process whose specific outcome is the progression of a neuron projection over time, from its formation to the mature structure. A neuron projection is any process extending from a neural cell, such as axons or dendrites (collectively called neurites). (Gene Ontology, GO_0010975)
Link: http://amigo.geneontology.org/amigo/term/GO:0010975
Set type: biological process
Association: gene-biological process associations from curated gene annotations
Measurement: association by literature curation

Genes (177):
DDR2, ALKAL2, LRRC4C, MARK2, ANKRD44, ITGA6, CIB1, CX3CL1, RIT2, LRRC7, ABI2, TBR1, APOE, RTN4IP1, PLXNB3, SCARB2, ARHGAP44, BAG5, DPYSL3, LPAR1, PTK6, SERPINI1, FRMD7, GPC2, APBB1,
MBOAT1, GFI1, STMN2, CAMK2G, NDEL1, PSEN1, HDAC2, SIPA1L1, MARK1, KIF21A, KIDINS220, EPHA3, TANC2, PRKD1, GSK3A, PKN1, RTN4R, IL1RAPL1, P3H1, CTNNA2, STYXL1, RTN4RL2, INS, KIF26A, MYLIP,
SETX, ARF6, ARHGEF7, PTPRS, ATP1B2, SHANK3, EPHA4, LTK, DMD, CSMD3, CAMK2B, ADCY6, PKN2, MDK, TRPV4, RAP1A, ARHGAP35, PLK5, SCARF1, CDKL5, PLPPR5, VPS72, WNT3A, NTNG2, PPFIA2,
EFNB2, PTN, PTK7, GAK, GSK3B, CAMK1D, PLA2G3, EFHC2, TOX, BCL11A, EP300, KIF1A, ARC, PTK2B, PTPRU, RELN, SEMA3A, NCS1, SRCIN1, RAPGEF1, SCN1B, AVIL, KNDC1, MINAR1, NOVA2,
SNX3, DENND5A, MAG, CAMSAP2, FBXO7, YTHDF1, CDK5, PTPN9, CBFA2T2, BRSK1, RETREG3, ITM2C, MT3, WNT5A, SPOCK1, ABL2, BDNF, NTRK1, ULK4, ACP4, TNN, S100A9, RAB29, ABI3, DBN1,
MFSD2A, LYN, SEZ6, ALKAL1, FUT9, MYCBP2, RET, CAMK1, STX1B, AKT1, NDNF, PTEN, DCC, FES, LRRK2, PAQR3, PRKCI, RAB17, NDRG4, CHN1, NTRK3, ZNF804A, TWF1, FYCO1, NPTN,
PLXNB2, RTN4RL1, TSKU, DDR1, TENM3, RYK, FBXO38, TWF2, KIF13B, FKBP4, MAGI2, LZTS3, TNR, FZD1, BRSK2, NTRK2, PDLIM5, CCDC88A, CDK5R1, PRAG1, EPHB3, DAB2IP, ZNF365, CRMP1, RAPGEF2,
ZDHHC15, KANK1
